# EGFLAM-AS1

Organism: Homo sapiens
Source: Enrichr library lncHUB lncRNA Co-Expression
Set type: genes whose expression correlates most with the named gene across public RNA-seq samples
Resource: https://amp.pharm.mssm.edu/lnchub/

Genes (100):
- AKAIN1 (A-kinase anchor inhibitor 1)
- AMPD2 (adenosine monophosphate deaminase 2)
- APLP1 (amyloid beta precursor like protein 1)
- ATP1A3 (ATPase Na+/K+ transporting subunit alpha 3)
- ATP6V1B2 (ATPase H+ transporting V1 subunit B2)
- B4GAT1 (beta-1,4-glucuronyltransferase 1)
- BEGAIN (brain enriched guanylate kinase associated)
- BSCL2 (BSCL2 lipid droplet biogenesis associated, seipin)
- CAMK4 (calcium/calmodulin dependent protein kinase IV)
- CDH18 (cadherin 18)
- CDK5R2 (cyclin dependent kinase 5 regulatory subunit 2)
- CELF3 (CUGBP Elav-like family member 3)
- CELF6 (CUGBP Elav-like family member 6)
- CFAP20 (cilia and flagella associated protein 20)
- CHGA (chromogranin A)
- CHGB (chromogranin B)
- CHRNA3 (cholinergic receptor nicotinic alpha 3 subunit)
- CHRNB2 (cholinergic receptor nicotinic beta 2 subunit)
- CHRNB4 (cholinergic receptor nicotinic beta 4 subunit)
- CLSTN3 (calsyntenin 3)
- CYB561 (cytochrome b561)
- DBH (dopamine beta-hydroxylase)
- DDC (dopa decarboxylase)
- DGKK (diacylglycerol kinase kappa)
- DLK1 (delta like non-canonical Notch ligand 1)
- DRD2 (dopamine receptor D2)
- DRGX (dorsal root ganglia homeobox)
- DYNC1I1 (dynein cytoplasmic 1 intermediate chain 1)
- EEF1A2 (eukaryotic translation elongation factor 1 alpha 2)
- EGFLAM (EGF like, fibronectin type III and laminin G domains)
- EML5 (EMAP like 5)
- FAIM2 (Fas apoptotic inhibitory molecule 2)
- FAM162B (family with sequence similarity 162 member B)
- FAM163A (family with sequence similarity 163 member A)
- FAM163B (family with sequence similarity 163 member B)
- GCH1 (GTP cyclohydrolase 1)
- GNG4 (G protein subunit gamma 4)
- GPR22 (G protein-coupled receptor 22)
- GPRASP1 (G protein-coupled receptor associated sorting protein 1)
- GPRASP2 (G protein-coupled receptor associated sorting protein 2)
- HAND2 (heart and neural crest derivatives expressed 2)
- HNRNPUL2-BSCL2 (HNRNPUL2-BSCL2 readthrough (NMD candidate))
- INA (internexin neuronal intermediate filament protein alpha)
- INSM2 (INSM transcriptional repressor 2)
- ISL1 (ISL LIM homeobox 1)
- KCNG4 (potassium voltage-gated channel modifier subfamily G member 4)
- KCNH5 (potassium voltage-gated channel subfamily H member 5)
- KCNK9 (potassium two pore domain channel subfamily K member 9)
- L1CAM (L1 cell adhesion molecule)
- MAB21L1 (mab-21 like 1)
- MAB21L2 (mab-21 like 2)
- MRAP2 (melanocortin 2 receptor accessory protein 2)
- NEUROD4 (neuronal differentiation 4)
- PCBP3 (poly(rC) binding protein 3)
- PDZD8 (PDZ domain containing 8)
- PGAP4 (post-GPI attachment to proteins GalNAc transferase 4)
- PHOX2A (paired like homeobox 2A)
- PHOX2B (paired like homeobox 2B)
- PRLHR (prolactin releasing hormone receptor)
- PROKR1 (prokineticin receptor 1)
- PTPRN (protein tyrosine phosphatase receptor type N)
- PTPRN2 (protein tyrosine phosphatase receptor type N2)
- QDPR (quinoid dihydropteridine reductase)
- RAB3C (RAB3C, member RAS oncogene family)
- RALYL (RALY RNA binding protein like)
- RGS4 (regulator of G protein signaling 4)
- RIMBP2 (RIMS binding protein 2)
- SCG2 (secretogranin II)
- SCG5 (secretogranin V)
- SCN3B (sodium voltage-gated channel beta subunit 3)
- SEZ6L2 (seizure related 6 homolog like 2)
- SHF (Src homology 2 domain containing F)
- SLC10A4 (solute carrier family 10 member 4)
- SLC18A1 (solute carrier family 18 member A1)
- SLC18A2 (solute carrier family 18 member A2)
- SLC24A2 (solute carrier family 24 member 2)
- SLC31A1 (solute carrier family 31 member 1)
- SLC35D3 (solute carrier family 35 member D3)
- SLC6A2 (solute carrier family 6 member 2)
- SPOCK3 (SPARC (osteonectin), cwcv and kazal like domains proteoglycan 3)
- ST8SIA3 (ST8 alpha-N-acetyl-neuraminide alpha-2,8-sialyltransferase 3)
- STMN2 (stathmin 2)
- SYP (synaptophysin)
- SYT2 (synaptotagmin 2)
- SYT4 (synaptotagmin 4)
- TBX20 (T-box transcription factor 20)
- TCEAL7 (transcription elongation factor A like 7)
- TH (tyrosine hydroxylase)
- TLX2 (T cell leukemia homeobox 2)
- TMEM130 (transmembrane protein 130)
- TMEM179 (transmembrane protein 179)
- TMOD1 (tropomodulin 1)
- TMX4 (thioredoxin related transmembrane protein 4)
- TPBGL (trophoblast glycoprotein like)
- TSTD2 (thiosulfate sulfurtransferase like domain containing 2)
- TTC8 (tetratricopeptide repeat domain 8)
- UNC80 (unc-80 subunit of NALCN channel complex)
- VAT1L (vesicle amine transport 1 like)
- VWA5B2 (von Willebrand factor A domain containing 5B2)
- ZDBF2 (zinc finger DBF-type containing 2)
